Gene list: MPRIP
Species: Homo sapiens
Database: Enrichr library BioPlex 2017
Set type: proteins that physically interact with the named protein or belong to its complex
Resource: http://bioplex.hms.harvard.edu/

Genes (17):
- BTRC (beta-transducin repeat containing E3 ubiquitin protein ligase)
- FNDC4 (fibronectin type III domain containing 4)
- JPH4 (junctophilin 4)
- MIA2 (MIA SH3 domain ER export factor 2)
- NECAB1 (N-terminal EF-hand calcium binding protein 1)
- PACSIN1 (protein kinase C and casein kinase substrate in neurons 1)
- PACSIN2 (protein kinase C and casein kinase substrate in neurons 2)
- PLK1 (polo like kinase 1)
- PSAT1 (phosphoserine aminotransferase 1)
- PSMC3 (proteasome 26S subunit, ATPase 3)
- SGF29 (SAGA complex associated factor 29)
- TCP10L2 (t-complex 10 like 2 (pseudogene))
- VAPA (VAMP associated protein A)
- VAPB (VAMP associated protein B and C)
- VTN (vitronectin)
- WDR83 (WD repeat domain 83)
- ZFP41 (ZFP41 zinc finger protein)
